# PMC10209342-mmc9.xlsx-SILAC Abundance Up-SILAC Sh1 Proteins Increased In Abundance Used For Venn Diagrams

Organism: Homo sapiens
Source: Enrichr library Rummagene signatures
Set type: gene sets mined from supplementary tables of open-access papers
Resource: https://rummagene.com/

Labelled up (31):
ADARB1, AGRN, ARPC1A, CENPQ, CRABP1, CXADR, DENND2A, GAP43, GLUL, GNG2, GPC4, HTRA1, KIF18B, KLHDC3, MYL6B, NDRG2, PAIP1, PTGS2, RBP1, RGCC, SKA1, SLC14A1, SORBS2, SOWAHC, SYNGR3,
TAPBP, TSPAN7, TUBB3, UCHL1, WLS, WNT5A

Study: PMC10209342
